Tapirus indicus: curated Gene Ontology annotations
Source: UniProt-GOA
Evidence codes: ISS sequence or structural similarity

melanosome organization (biological process, GO:0032438)
- APOE (Apolipoprotein E): involved in, ISS

cytoplasm (cellular component, GO:0005737)
- CRYAA (Alpha-crystallin A chain): located in, ISS

extracellular exosome (cellular component, GO:0070062)
- APOE: located in, ISS

extracellular region (cellular component, GO:0005576)
- APOC2 (Apolipoprotein C-II): located in, ISS
- APOE: located in, ISS

extracellular vesicle (cellular component, GO:1903561)
- APOE: located in, ISS

mitochondrial inner membrane (cellular component, GO:0005743)
- MT-CYB (Cytochrome b): located in, ISS

multivesicular body, internal vesicle (cellular component, GO:0097487)
- APOE: located in, ISS

nucleus (cellular component, GO:0005634)
- CRYAA: located in, ISS
